Gene list: saga-type complex
Species: Homo sapiens
Database: Harmonizome dataset COMPARTMENTS Curated Protein Localization Evidence Scores
Description: A histone acetyltransferase complex that acetylates nucleosomal H3 and H2B and is required for the expression of a subset of Pol II-transcribed genes. The budding yeast complex includes the acetyltransferase Gcn5p, several proteins of the Spt and Ada families, and several TBP-associate proteins (TAFs); analogous complexes in other species have analogous compositions, and usually contain homologs of the yeast proteins. (Gene Ontology, GO_0070461)
Set type: cellular component
Association: protein-cellular component associations by integrating evidence from manual literature curation
Measurement: association by literature curation

Genes (26):
SGF29 USP22 SUPT7L TAF5L KAT2B KAT2A ATXN7L3 TAF6L ENY2 SUPT3H TAF12 TAF10 TAF9 TAF2 TADA1 TADA3 TADA2A SAP130 TRRAP TAF7 TAF6 TAF5 TAF4 TAF9B SUPT20H
TADA2B
